# Proliferative Chondrocyte Articular Cartilage Human

Organism: Homo sapiens
Source: Enrichr library CellMarker 2024
Set type: marker genes of a cell type
Resource: http://bio-bigdata.hrbmu.edu.cn/CellMarker/

Genes (32):
EIF4EBP1 MTHFD2 B3GNT5 LRRC8C BMP6 RFLNB NGF CDV3 ASNS PDCD11 UPP1 METRNL ATP13A3 GPATCH4 P3H2 SLC7A1 NOTCH2 SMOX ERCC1 PUM3 TXNRD1 GOT1 CAVIN1 SNX9 NOP16
GLIS3 RPF2 TGFB1 DDX21 ST3GAL1 SLC4A7 RYBP
